# regulation of establishment of protein localization to mitochondrion

Organism: Homo sapiens
Source: Harmonizome dataset GO Biological Process Annotations
Set type: biological process
Association: gene-biological process associations from curated gene annotations
Measurement: association by literature curation

Any process that modulates the frequency, rate or extent of establishment of protein localization to mitochondrion. (Gene Ontology, GO_1903747)

Genes (33):
- AKT1 (AKT serine/threonine kinase 1)
- ATP5IF1 (ATP synthase inhibitory factor subunit 1)
- BAD (BCL2 associated agonist of cell death)
- BCL2 (BCL2 apoptosis regulator)
- BCL2L11 (BCL2 like 11)
- BID (BH3 interacting domain death agonist)
- BMF (Bcl2 modifying factor)
- CASP8 (caspase 8)
- DYNLL1 (dynein light chain LC8-type 1)
- DYNLL2 (dynein light chain LC8-type 2)
- E2F1 (E2F transcription factor 1)
- GZMB (granzyme B)
- HAX1 (HCLS1 associated protein X-1)
- LRRK2 (leucine rich repeat kinase 2)
- MAPK8 (mitogen-activated protein kinase 8)
- NMT1 (N-myristoyltransferase 1)
- PARL (presenilin associated rhomboid like)
- PDCD5 (programmed cell death 5)
- PINK1 (PTEN induced kinase 1)
- PMAIP1 (phorbol-12-myristate-13-acetate-induced protein 1)
- PPP3CC (protein phosphatase 3 catalytic subunit gamma)
- PPP3R1 (protein phosphatase 3 regulatory subunit B, alpha)
- PRKN (parkin RBR E3 ubiquitin protein ligase)
- SFN (stratifin)
- SREBF1 (sterol regulatory element binding transcription factor 1)
- TFDP1 (transcription factor Dp-1)
- TP53 (tumor protein p53)
- YWHAB (tyrosine 3-monooxygenase/tryptophan 5-monooxygenase activation protein beta)
- YWHAE (tyrosine 3-monooxygenase/tryptophan 5-monooxygenase activation protein epsilon)
- YWHAG (tyrosine 3-monooxygenase/tryptophan 5-monooxygenase activation protein gamma)
- YWHAH (tyrosine 3-monooxygenase/tryptophan 5-monooxygenase activation protein eta)
- YWHAQ (tyrosine 3-monooxygenase/tryptophan 5-monooxygenase activation protein theta)
- YWHAZ (tyrosine 3-monooxygenase/tryptophan 5-monooxygenase activation protein zeta)

Link: http://amigo.geneontology.org/amigo/term/GO:1903747
